# chemical compound accumulation: decreased (glycerol)

Organism: Candida albicans SC5314
Source: Candida Genome Database phenotype annotations

Genes whose perturbation gives this phenotype (1):
- HOG1 (mitogen-activated protein kinase): null, homozygous diploid, classical genetics, intracellular content of glycerol was extremely low in mutant PMID:23261427

Parent terms: is a chemical compound accumulation: decreased
